Organism: Homo sapiens
Source: Harmonizome dataset GO Biological Process Annotations
Set type: biological process
Association: gene-biological process associations from curated gene annotations
Measurement: association by literature curation

Genes (27):
ALDH1A2, APC, CHSY1, CTNNB1, CYP26B1, DLX1, DLX2, EN1, GLI1, GLI2, GLI3, GREM1, HOXA10, HOXA11, HOXA9, HOXC10, HOXC11, HOXD10, HOXD11, HOXD9, IRX1, IRX2, LRP4, PBX1, PBX2,
SP8, TP63

Gene list: proximal/distal pattern formation
The regionalization process in which specific areas of cell differentiation are determined along a proximal/distal axis. The proximal/distal axis is defined by a line that runs from main body (proximal end) of an organism outward (distal end). (Gene Ontology, GO_0009954)
Link: http://amigo.geneontology.org/amigo/term/GO:0009954
